GO term: aspartoacylase activity
Species: Canis lupus familiaris
Database: Gene Ontology annotations
Description: Catalysis of the reaction: N-acyl-L-aspartate + H2O = a fatty acid anion + L-aspartate.
Identifier: GO:0019807
Parent terms: is a hydrolase activity, acting on carbon-nitrogen (but not peptide) bonds, in linear amides
Aspect: molecular function
Evidence codes: IEA electronic annotation

Genes annotated directly (1):
- ASPA (aspartoacylase): enables, IEA
